nr1
Homo sapiens, Harmonizome dataset GeneRIF Biological Term Annotations

Set type: biological term
Association: gene-biological term associations from literature-supported statements describing functions of genes
Measurement: association by literature curation

Genes (19):
- AKAP9 (A-kinase anchoring protein 9)
- CHRM1 (cholinergic receptor muscarinic 1)
- DCPS (decapping enzyme, scavenger)
- DLGAP2 (DLG associated protein 2)
- GRIA1 (glutamate ionotropic receptor AMPA type subunit 1)
- GRIA2 (glutamate ionotropic receptor AMPA type subunit 2)
- GRIA3 (glutamate ionotropic receptor AMPA type subunit 3)
- GRIA4 (glutamate ionotropic receptor AMPA type subunit 4)
- GRIN1 (glutamate ionotropic receptor NMDA type subunit 1)
- GRIN2A (glutamate ionotropic receptor NMDA type subunit 2A)
- GRIN2B (glutamate ionotropic receptor NMDA type subunit 2B)
- GRIN2C (glutamate ionotropic receptor NMDA type subunit 2C)
- GRIN3A (glutamate ionotropic receptor NMDA type subunit 3A)
- HTR1A (5-hydroxytryptamine receptor 1A)
- MMP7 (matrix metallopeptidase 7)
- NDOR1 (NADPH dependent diflavin oxidoreductase 1)
- NEFL (neurofilament light chain)
- PLAT (plasminogen activator, tissue type)
- RELA (RELA proto-oncogene, NF-kB subunit)
